regulation of collagen fibril organization
Homo sapiens, Harmonizome dataset GO Biological Process Annotations 2025

Link: http://amigo.geneontology.org/amigo/term/GO:1904026
Set type: biological process
Association: gene-biological process associations from curated gene annotations
Measurement: association by literature curation

Genes (7):
EMILIN1, COLGALT1, EFEMP2, AEBP1, CHADL, RB1, TNXB
